# regulation of mitotic cell cycle

Organism: Sus scrofa
Source: Gene Ontology annotations
Aspect: biological process
Evidence codes: IBA biological aspect of ancestor; IEA electronic annotation; ISS sequence or structural similarity

Any process that modulates the rate or extent of progress through the mitotic cell cycle.

Genes annotated directly (1):
- MCIDAS (multiciliate differentiation and DNA synthesis associated cell cycle protein): involved in, ISS; IEA

Genes annotated directly: involved in, IEA (19):
BRD7, CDK10, CDKN1A, DAPK3, FBXO5, GMNN, IQGAP1, LOC102165761, NEK7, NEK9, PLK1, RB1, SIK1, STOX1, THAP1, TTC28, TTLL12, XPC, ZNF268

Genes annotated directly: involved in, IBA; IEA (5):
- AFAP1L2 (actin filament associated protein 1 like 2)
- CYLD (CYLD lysine 63 deubiquitinase)
- FOXM1 (forkhead box M1)
- INTS13 (integrator complex subunit 13)
- PIM3 (Pim-3 proto-oncogene, serine/threonine kinase)

Genes annotated directly: involved in, IBA (8):
- RPRM (reprimo, TP53 dependent G2 arrest mediator homolog)
- DLGAP5 (DLG associated protein 5)
- MASTL (microtubule associated serine/threonine kinase like)
- RPGR (retinitis pigmentosa GTPase regulator)
- CDC26 (cell division cycle 26)
- PIM2 (Pim-2 proto-oncogene, serine/threonine kinase)
- PIM1 (Pim-1 proto-oncogene, serine/threonine kinase)
- RCC1 (regulator of chromosome condensation 1)

Further genes annotated to more specific terms (251):
ABRAXAS1, ADAM17, ADAMTS1, AIF1, AMBRA1, ANAPC11, ANAPC15, ANAPC4, ANAPC5, ANAPC7, ANGEL2, APC, APP, APPL2, ASNS, ATF2, ATM, ATR, AURKA, AURKB, AVEN, BABAM1, BABAM2, BIRC5, BLM,
BMP7, BORA, BRCA1, BRCC3, BRINP1, BRINP2, BRINP3, BRSK1, BUB1, BUB1B, BUB3, CAV2, CCDC57, CCDC8, CCL2, CCND1, CCND2, CCND3, CCNE1, CCNE2, CCNH, CD28, CDC14B, CDC16, CDC23,
CDC25A, CDC25C, CDC6, CDC7, CDC73, CDCA2, CDK1, CDK2AP2, CDK4, CDK5RAP2, CDK7, CDKN1B, CDKN1C, CDKN2A, CDKN2C, CDKN2D, CENPE, CENPF, CHEK1, CHEK2, CHFR, CLSPN, CPAP, CTNNB1, CUL3,
CUL7, CUL9, DACT1, DBF4B, DCUN1D3, DDX3X, DMRT1, DONSON, DTL, DUSP3, DYNC1LI1, E2F7, EDN1, EGF, EIF4G1, EME1, EME2, EPGN, EREG, ETAA1, FANCD2, FBXO31, FBXW5, FGF10, FOXA1,
FOXC1, FOXN3, FZD3, FZR1, GAS1, GEN1, GPNMB, GPR132, GTPBP4, HASPIN, HECA, HECW2, HES1, HEXIM2, HSF1, HUS1, IER3, IGF2, IK, IL1A, INHBA, INO80, INS, INTS3, KANK2,
KIF14, KLHL22, KMT2E, LOC100520426, LOC100625764, LOC100626661, LOC100739557, LOC110255302, LOC110255326, LOC110259300, LRP5, LSM10, LSM11, MAD1L1, MAD2L1, MAD2L1BP, MAP3K20, MARK3, MBLAC1, MBTPS1, MDM2, MEIOC, MEIS2, MIIP, MKI67,
MRE11, MRNIP, MTBP, MUS81, MYO16, NABP1, NABP2, NAE1, NBN, NDC80, NEK11, NEK6, NKX3-1, NME6, NOP53, NSMCE2, NUP62, OBSL1, PABIR1, PDGFB, PDGFRB, PDIK1L, PDXP, PKMYT1, PKN2,
PLK3, PLK5, PPP1R10, PPP2CA, PRKCA, PRKDC, PRODH2, PRP4K, PSME1, PSME2, PSME3, PTPN3, PTPN6, RAB11A, RAD21, RAD51C, RAD9A, RAD9B, RBL1, RBL2, RFWD3, RGCC, RGS22, RINT1, RPS27L,
RPS6KB1, RPTOR, RRM1, SASS6, SCRIB, SDE2, SKA1, SKA3, SPDL1, SPHK1, STAT5A, STAT5B, STIL, STK35, TAL1, TAOK1, TAOK2, TAOK3, TEX14, TFAP4, TFDP1, TGFA, TICRR, TIMELESS, TIPIN,
TM4SF5, TNF, TOM1L1, TOM1L2, TOPBP1, TRIM35, TRIM39, TRIP13, TSNAX, UBD, UBE2C, UIMC1, USP2, USP22, USP44, VPS4A, VPS4B, WAC, WEE1, XRCC3, ZFYVE19, ZNF207, ZNF830, ZW10, ZWILCH,
ZWINT

Identifier: GO:0007346
Synonyms: mitotic cell cycle modulation; mitotic cell cycle regulation; modulation of mitotic cell cycle progression; regulation of mitotic cell cycle progression; regulation of progression through mitotic cell cycle
Parent terms: is a regulation of cell cycle
Regulates: regulates mitotic cell cycle
Child terms with annotated genes: regulation of mitotic nuclear division (78); regulation of mitotic cell cycle, embryonic (3); negative regulation of mitotic cell cycle (129); positive regulation of mitotic cell cycle (71); regulation of mitotic cell cycle phase transition (181); regulation of mitotic cell cycle DNA replication (1); regulation of mitotic spindle checkpoint (19); regulation of mitotic DNA damage checkpoint (2)
